Organism: Rattus norvegicus
Source: Alliance of Genome Resources disease annotations
Evidence codes: IEA electronic annotation

Associated genes (1):
- Dtna (dystrobrevin, alpha): implicated via orthology, IEA based on DTNA (Hsa)

Disease: myopathy with myalgia, increased serum creatine kinase, and with or without episodic rhabdomyolysis 2
A muscular disease characterized by myalgia, muscle cramps, exercise intolerance, and increased serum creatine kinase with onset between the first and fourth decades of life that has material basis in heterozygous mutation in the DTNA gene on chromosome 18q12.
Identifier: DOID:0061184
Synonyms: MMCKR2
Parent terms: is a autosomal dominant disease; is a Myopathy with myalgia, increased serum creatine kinase, and with or without episodic rhabdomyolysis
